severe congenital neutropenia 5
Caenorhabditis elegans, Alliance of Genome Resources disease annotations

A severe congenital neutropenia characterized by neutropenia and neutrophil dysfunction, a lack of response to G-CSF, life-threatening infections, bone marrow fibrosis, and renal extramedullary hematopoiesis that has material basis in homozygous or compound heterozygous mutation in the VPS45 gene on chromosome 1q21.2.

Identifier: DOID:0112132
Synonyms: congenital neutropenia-bone marrow fibrosis-nephromegaly syndrome; congenital neutropenia-myelofibrosis-nephromegaly syndrome; SCN5; severe congenital neutropenia 5, autosomal recessive; VPS45 deficiency
Parent terms: is a severe congenital neutropenia; is a autosomal recessive disease
Evidence codes: IEA electronic annotation; IMP mutant phenotype

Associated genes (1):
- vps-45 (Vacuolar protein sorting-associated protein 45): implicated via orthology, IEA based on VPS45 (Hsa) | implicated, IMP (tm246) PMID:38089934
